Organism: Dictyostelium discoideum
Source: Gene Ontology annotations
Aspect: molecular function
Evidence codes: IEA electronic annotation

Genes annotated directly (1):
- DDB_G0272380 (hypothetical protein): enables, IEA

GO term: phytol kinase activity
Catalysis of the reaction: phytol + CTP = phytyl monophosphate + CDP + H+.
Identifier: GO:0010276
Parent terms: is a kinase activity
